# dyschromatosis universalis hereditaria

Organism: Xenopus tropicalis
Source: Alliance of Genome Resources disease annotations
Evidence codes: IEA electronic annotation

A pigmentation disease characterized by reticulate hyper- and hypo-pigmentated macules in a generalized distribution.

Associated genes (2):
- sash1 (SAM and SH3 domain containing 1): implicated via orthology, IEA based on SASH1 (Hsa)
- abcb6 (ATP binding cassette subfamily B member 6 (LAN blood group)): implicated via orthology, IEA based on ABCB6 (Hsa)

Identifier: DOID:0060304
Parent terms: is a pigmentation disease; is a Genetic Skin Diseases
